mitotic spindle pole body
Schizosaccharomyces pombe, Gene Ontology annotations

The microtubule organizing center that forms as part of the mitotic cell cycle; functionally homologous to the animal cell centrosome.

Identifier: GO:0044732
Parent terms: is a spindle pole body
Child terms with annotated genes: central plaque of mitotic spindle pole body (3); half bridge of mitotic spindle pole body (7); inner plaque of mitotic spindle pole body (6); outer plaque of mitotic spindle pole body (6); old mitotic spindle pole body (15); new mitotic spindle pole body (10)
Aspect: cellular component
Evidence codes: EXP inferred from experiment; HDA high-throughput direct assay; IBA biological aspect of ancestor; IDA direct assay; IEA electronic annotation; IMP mutant phenotype; IPI physical interaction

Genes annotated directly (138):
- abp2 (ARS-binding protein Abp2): is active in, HDA PMID:16823372
- alp14 (microtubule polymerase alp14): is active in, IDA (existence overlaps mitotic M phase) PMID:14742702; HDA PMID:16823372; IDA PMID:17476213; IDA (existence overlaps mitotic M phase) PMID:22696680 | located in, IEA
- alp16 (gamma tubulin complex GCP6 subunit Alp16): is active in, HDA PMID:16823372; IBA
- alp4 (gamma tubulin complex GCP2 subunit Alp4): is active in, IDA (existence overlaps mitotic M phase) PMID:11080156; IDA (existence overlaps mitotic interphase) PMID:11080156; HDA PMID:16823372; IBA
- alp6 (gamma tubulin complex GCP3 subunit Alp6): is active in, IDA (existence overlaps mitotic M phase) PMID:11080156; IDA (existence overlaps mitotic interphase) PMID:11080156; HDA PMID:16823372; IBA
- alp7 (kinetochore-associated protein Alp7): is active in, IDA (existence overlaps mitotic M phase) PMID:14742702; HDA PMID:16823372; IDA PMID:17476213; IDA PMID:24937146
- alx1 (BRO1 domain-containing protein): is active in, HDA PMID:16823372
- apl1 (AP-2 adaptor complex subunit Apl1): is active in, HDA PMID:16823372
- apm1 (AP-1 complex subunit mu): is active in, HDA PMID:16823372
- apm3 (AP-3 adaptor complex subunit Apm3): is active in, HDA PMID:16823372
- apm4 (AP-2 adaptor complex subunit Apm4): is active in, HDA PMID:16823372
- arz1 (armadillo repeat-containing zfs1 target protein 1): is active in, HDA PMID:16823372
- asi1 (protein asi1): is active in, HDA PMID:16823372
- ask1 (DASH complex subunit Ask1): is active in, IDA (existence overlaps mitotic M phase) PMID:16079914; HDA PMID:16823372; IBA
- bet4 (Rab geranylgeranyltransferase alpha subunit): is active in, HDA PMID:16823372
- bqt2 (bouquet formation protein Bqt2): is active in, IDA PMID:16303567
- brr6 (nuclear envelope protein Brr6/Brl1): is active in, IDA PMID:22042620
- bub1 (protein kinase Bub1): is active in, IDA (existence overlaps mitotic prophase) PMID:16394105
- byr4 (two-component GAP Byr4): is active in, IDA (existence overlaps mitotic metaphase) PMID:10381387; IDA (existence overlaps mitotic interphase) PMID:10381387; IDA (existence overlaps mitotic anaphase B) PMID:10799520; IDA (existence overlaps mitotic interphase) PMID:10799520; 4 more
- cam1 (calmodulin): is active in, IDA PMID:9264467
- cdc11 (SIN component scaffold protein cdc11): is active in, EXP (existence overlaps mitotic M phase) PMID:11676915; EXP (existence overlaps mitotic interphase) PMID:11676915; IDA (existence overlaps mitotic M phase) PMID:11950932; IDA (existence overlaps mitotic interphase) PMID:11950932; 2 more
- cdc13 (G2/M B-type cyclin Cdc13): is active in, IDA (existence overlaps mitotic interphase) PMID:11084332; EXP (existence overlaps mitotic prophase) PMID:11683390; EXP (existence overlaps mitotic metaphase) PMID:11683390; EXP (existence overlaps mitotic interphase) PMID:11683390; 3 more
- cdc16 (two-component GAP Cdc16): is active in, IDA (existence overlaps mitotic interphase) PMID:10381387; HDA PMID:16823372; IBA
- cdc2 (cyclin-dependent protein kinase Cdk1/Cdc2): is active in, EXP (existence overlaps mitotic S phase) PMID:11683390; EXP (existence overlaps mitotic G2 phase) PMID:11683390; EXP (existence overlaps mitotic prophase) PMID:11683390; EXP (existence overlaps mitotic metaphase) PMID:11683390
- cdc31 (centrin): is active in, HDA PMID:16823372; IBA
- cdc7 (serine/threonine protein kinase SIN pathway Cdc7): is active in, IDA (existence overlaps mitotic metaphase) PMID:10799520; IDA (existence overlaps mitotic anaphase A) PMID:10799520; IDA PMID:12546793; IDA (existence overlaps mitotic metaphase) PMID:19736319; 3 more
- cdr2 (serine/threonine protein kinase Cdr2): is active in, HDA PMID:16823372
- cfh1 (chitin synthase regulatory factor-like Chr3): is active in, HDA PMID:16823372
- cig2 (G1/S-specific B-type cyclin Cig2): is active in, HDA PMID:16823372
- cka1 (serine/threonine protein kinase Cka1): is active in, IDA (existence overlaps mitotic M phase) PMID:23462181; IDA (existence overlaps mitotic interphase) PMID:23462181
- ckb1 (CK2 family regulatory subunit Ckb1): is active in, HDA PMID:16823372
- clp1 (Cdc14 family protein phosphatase Clp1): is active in, IDA (existence overlaps mitotic M phase) PMID:11448769; IDA (existence overlaps mitotic interphase) PMID:11448769; IDA (existence overlaps mitotic interphase) PMID:16085489; HDA PMID:16823372; 1 more
- csc1 (FHA domain-containing protein): is active in, HDA PMID:16823372; EXP (existence overlaps mitotic anaphase A) PMID:22119525
- csc2 (FAR complex subunit Csc2): is active in, EXP (existence overlaps mitotic anaphase A) PMID:22119525
- csc3 (WD repeat-containing protein): is active in, EXP (existence overlaps mitotic anaphase A) PMID:22119525
- csc4 (protein Csc4): is active in, EXP (existence overlaps mitotic anaphase A) PMID:22119525
- csi1 (protein Csi1): is active in, HDA PMID:16823372; IDA PMID:23166349
- csi2 (protein Csi2): is active in, IDA (existence overlaps mitotic M phase) PMID:25253718; IDA (existence overlaps mitotic interphase) PMID:25253718
- cut1 (separase): is active in, IDA (existence overlaps mitotic metaphase; existence overlaps mitotic anaphase) PMID:9635190; IBA
- cut11 (spindle pole body docking protein Cut11): is active in, IDA (existence overlaps mitotic M phase) PMID:24963130; IDA (existence overlaps mitotic M phase) PMID:9763447
- cut12 (protein Cut12): is active in, HDA PMID:16823372
- cut20 (anaphase-promoting complex platform subcomplex scaffold WD repeat subunit Apc4/Cut20): is active in, HDA PMID:16823372
- cut23 (anaphase-promoting complex TPR lobe subcomplex subunit Apc8): is active in, HDA PMID:16823372
- cut7 (kinesin-5 family plus-end directed microtubule motor, bimC subfamily Cut7): is active in, IDA PMID:1538784; HDA PMID:16823372
- dad1 (DASH complex subunit Dad1): is active in, IDA (existence overlaps mitotic M phase) PMID:16079914; HDA PMID:16823372; IBA
- dad2 (DASH complex subunit Dad2): is active in, IDA (existence overlaps mitotic M phase) PMID:16079914; HDA PMID:16823372; IDA PMID:17352737; IBA
- dam1 (DASH complex subunit Dam1): is active in, IDA (existence overlaps mitotic M phase) PMID:16079914; HDA PMID:16823372; IBA
- dbl1 (protein Dbl1): is active in, HDA PMID:16823372
- dbl2 (DNA recombination protein Dbl2): is active in, HDA PMID:16823372
- dbl5 (ubiquitin-protein ligase E3 Dbl5): is active in, HDA PMID:16823372
- dfp1 (Hsk1-Dfp1 kinase complex regulatory subunit Dfp1): is active in, HDA PMID:16823372
- dis1 (TOG/XMAP215 microtubule plus end tracking polymerase Dis1): is active in, IDA (existence overlaps mitotic anaphase) PMID:11369198; HDA PMID:16823372; IDA (existence overlaps mitotic anaphase) PMID:16920624; IDA (existence overlaps mitotic metaphase) PMID:7628693 | located in, IEA
- dlc1 (dynein light chain Dlc1): is active in, IDA PMID:11907273; HDA PMID:16823372
- dma1 (mitotic spindle checkpoint ubiquitin ligase Dma1): is active in, IDA PMID:12479804; IDA (existence overlaps mitotic anaphase A) PMID:12479804; HDA PMID:16823372; IDA (existence overlaps mitotic spindle assembly checkpoint signaling) PMID:21131906; 2 more
- dsk1 (SR protein-specific kinase Dsk1): is active in, HDA PMID:16823372
- fin1 (NIMA-like serine/threonine protein kinase Fin1): is active in, IDA (existence overlaps mitotic G1 phase) PMID:11927555; IDA (existence overlaps mitotic G2 phase) PMID:11927555; IDA (existence overlaps mitotic M phase) PMID:11927555; IDA (existence overlaps mitotic M phase) PMID:15132994; 2 more
- gef2 (RhoGEF Gef2): is active in, HDA PMID:16823372
- gfh1 (gamma tubulin complex GCP4 subunit Gfh1): is active in, IDA PMID:15004232; HDA PMID:16823372; IBA
- git1 (C2 domain protein Git1): is active in, HDA PMID:16823372
- gpa2 (heterotrimeric G protein alpha-2 subunit Gpa2): is active in, HDA PMID:16823372
- gtb1 (gamma-tubulin): is active in, IDA PMID:12402243; IDA PMID:1770000
- hhp1 (serine/threonine protein kinase (CK1 family) Hhp1): is active in, IDA PMID:29742018
- hhp2 (serine/threonine protein kinase (CK1 family) Hhp2): is active in, IDA PMID:29742018
- hus1 (checkpoint clamp complex protein Hus1): is active in, HDA PMID:16823372
- ima1 (inner nuclear membrane protein Ima1): is active in, IDA (existence overlaps mitotic prophase; existence overlaps mitotic metaphase; existence overlaps mitotic anaphase A) PMID:21880100; IBA
- irs4 (ENTH/VHS domain protein): is active in, HDA PMID:16823372
- klp5 (kinesin-8 family plus-end directed microtubule motor Klp5): is active in, HDA PMID:16823372
- klp6 (kinesin-8 family plus-end directed microtubule motor Klp6): is active in, HDA PMID:16823372
- klp8 (kinesin-like protein Klp8): is active in, HDA PMID:16823372
- kms1 (protein Kms1): is active in, HDA PMID:16823372
- kms2 (protein Kms2): is active in, IDA PMID:24963130
- lem2 (LEM domain nuclear inner membrane protein Heh1/Lem2): is active in, IDA (existence overlaps mitotic anaphase B) PMID:21880100; IDA PMID:29292846; IDA PMID:35354597
- lsb5 (protein lsb5): is active in, HDA PMID:16823372
- mad1 (mitotic spindle checkpoint protein Mad1): is active in, IDA (existence overlaps mitotic anaphase) PMID:26258632
- mad2 (mitotic spindle checkpoint protein Mad2): is active in, IDA (existence overlaps mitotic metaphase) PMID:15930132
- mal3 (microtubule-binding protein Mal3): is active in, IDA (existence overlaps mitotic M phase) PMID:16179942
- mde4 (microtubule-site clamp monopolin complex subunit Mde4): is active in, HDA PMID:16823372
- mlh1 (MutL family protein Mlh1): is active in, HDA PMID:16823372
- mob1 (Sid2-Mob1 kinase complex regulatory subunit Mob1): is active in, IDA PMID:10769201; IDA (existence overlaps mitotic interphase) PMID:10769201; IPI with sid2 PMID:10837231; HDA PMID:16823372
- mod21 (gamma tubulin complex GCP5 subunit Mod21): is active in, IDA PMID:17021256; IBA
- msd1 (microtubule-anchoring factor Msd1): is active in, IDA (existence overlaps mitotic M phase) PMID:17486116; IDA (existence overlaps mitotic M phase) PMID:25987607 | located in, IDA PMID:25987607
- mto1 (gamma tubulin complex linker Mto1): is active in, IDA PMID:15004232; IDA PMID:15120067; HDA PMID:16823372; IDA PMID:19001497
- mto2 (gamma tubulin complex linker Mto2): is active in, IDA (existence overlaps mitotic prophase) PMID:15800064; IDA (existence overlaps mitotic metaphase) PMID:15800064; IDA (existence overlaps mitotic cell cycle phase) PMID:15837798; HDA PMID:16823372
- mub1 (MYND-type zinc finger protein Mub1): is active in, HDA PMID:16823372
- mug30 (ubiquitin-protein ligase E3): is active in, HDA PMID:16823372
- mug62 (acetyl-CoA biosynthesis protein): is active in, HDA PMID:16823372
- mug93 (TPR repeat-containing protein): is active in, HDA PMID:16823372
- mzt1 (putative mitotic spindle organizing protein Mzt1): is active in, IDA PMID:23885124; IPI with alp6 (existence overlaps mitotic cell cycle phase) PMID:24006493; IBA
- nak1 (PAK-like kinase Nak1): is active in, IDA PMID:15731009; IDA (existence overlaps mitotic M phase) PMID:16096637; IDA (existence overlaps mitotic metaphase) PMID:23394829
- orc2 (origin recognition complex subunit Orc2): is active in, IDA PMID:16823372
- paa1 (serine/threonine protein phosphatase PP2A scaffold subunit Paa1): is active in, EXP (existence overlaps mitotic anaphase A) PMID:22119525
- pab1 (serine/threonine protein phosphatase PP2A regulatory subunit B-55 Pab1): is active in, IDA PMID:20876564
- pac2 (cAMP-independent regulatory protein Pac2): is active in, HDA PMID:16823372
- par1 (serine/threonine protein phosphatase PP2A regulatory subunit B-56 Par1): is active in, IDA (existence overlaps mitotic M phase) PMID:11707284; HDA PMID:16823372
- pcp1 (gamma tubulin complex linker, pericentrin/kendrin Pcp1): is active in, IDA (existence overlaps mitotic M phase) PMID:11864908; IDA PMID:19942852
- pdk1 (serine/threonine protein kinase Ppk21/Pdk1): is active in, IDA (existence overlaps mitotic M phase) PMID:15857958; HDA PMID:16823372
- peg1 (CLASP family microtubule-associated protein): is active in, HDA PMID:16823372
- pex8 (protein Pex8): is active in, HDA PMID:16823372
- pkl1 (kinesin-14 family minus-end directed microtubule motor Pkl1): is active in, HDA PMID:16823372; IDA PMID:19838064; IDA (existence overlaps mitotic M phase) PMID:25987607; IDA (existence overlaps mitotic M phase) PMID:29167352 | located in, IDA PMID:25987607
- plo1 (Polo kinase Plo1): is active in, IDA (existence overlaps mitotic anaphase) PMID:10436027; IDA PMID:12615979; HDA PMID:16823372; IDA PMID:21965528; 1 more
- pmk1 (MAP kinase Pmk1): is active in, HDA PMID:16823372
- pmo25 (mo25 family protein Pmo25): is active in, HDA PMID:16823372; IDA PMID:20826805
- pmt3 (small ubiquitin-like modifier pmt3): is active in, IDA PMID:10567589; HDA PMID:16823372
- ppa3 (protein phosphatase type 2A): is active in, EXP (existence overlaps mitotic anaphase A) PMID:22119525
- ppc89 (protein Ppc89): is active in, IDA PMID:16775007
- ppk15 (serine/threonine protein kinase Ppk15): is active in, HDA PMID:16823372
- ppk9 (serine/threonine protein kinase Ppk9): is active in, HDA PMID:16823372
- psl1 (pho85 family cyclin): is active in, HDA PMID:16823372
- rad16 (DNA repair endonuclease XPF): is active in, HDA PMID:16823372
- rad24 (14-3-3 protein Rad24): is active in, HDA PMID:16823372
- rad4 (BRCT domain protein Rad4): is active in, HDA PMID:16823372
- rhp7 (DNA repair protein): is active in, HDA PMID:16823372
- rng2 (IQ motif containing GTPase activating protein): is active in, IDA PMID:19713940; IDA (existence overlaps mitotic M phase) PMID:9635188; IDA (existence overlaps mitotic interphase) PMID:9635188
- rsp1 (random septum position protein, DNAJ domain protein Rsp1): is active in, IDA PMID:15068790; IDA (existence overlaps mitotic M phase) PMID:15068790; IDA (existence overlaps mitotic interphase) PMID:15068790; HDA PMID:16823372
- sad1 (protein Sad1): is active in, HDA PMID:16823372; IDA PMID:7744953; IDA (existence overlaps mitotic M phase) PMID:9802907; IDA (existence overlaps mitotic interphase) PMID:9802907
- set9 (histone lysine H4-K20 methyltransferase Set9): is active in, HDA PMID:16823372
- sfi1 (protein Sfi1): is active in, IDA PMID:14504268; HDA PMID:16823372
- sid1 (PAK-like GC kinase Sid1): is active in, HDA PMID:16823372
- sid2 (serine/threonine protein kinase (NDR family) Sid2): is active in, IDA PMID:10459013; HDA PMID:16823372; IDA (existence overlaps mitotic metaphase) PMID:25501814; IDA (existence overlaps mitotic anaphase) PMID:25501814; 1 more
- sid4 (SIN component scaffold protein Sid4): is active in, IDA (existence overlaps mitotic M phase) PMID:10805785; IDA (existence overlaps mitotic interphase) PMID:10805785
- slp1 (ubiquitin ligase Slp1): is active in, HDA PMID:16823372
- slx8 (SUMO-targeted ubiquitin-protein ligase E3 Slx8): is active in, EXP (existence overlaps single-celled organism vegetative growth phase) PMID:39786922
- sog2 (leucine-rich repeat protein Sog2): is active in, HDA PMID:16823372; IDA PMID:23394829; IDA PMID:23649273
- spc34 (DASH complex subunit Spc34): is active in, IDA (existence overlaps mitotic M phase) PMID:16079914; HDA PMID:16823372
- spg1 (GTPase Spg1): is active in, IDA (existence overlaps mitotic M phase) PMID:10799520; IDA (existence overlaps mitotic interphase) PMID:10799520; HDA PMID:16823372; IDA PMID:9203579; 2 more
- spk1 (MAP kinase Spk1): is active in, HDA PMID:16823372
- spo15 (mitotic and meiotic spindle pole body protein, gamma tubulin complex linker-related Spo15): is active in, IDA (existence overlaps mitotic M phase) PMID:10639340; HDA PMID:16823372
- SPOM_SPAC11D3.16C (uncharacterized protein): is active in, HDA PMID:16823372
- SPOM_SPAC1687.14C (calcium-binding protein): is active in, HDA PMID:16823372
- SPOM_SPBC1604.16C (G-patch type RNA-binding protein): is active in, HDA PMID:16823372
- SPOM_SPBC1685.04 (uncharacterized protein): is active in, HDA PMID:16823372
- sqs2 (G-patch type RNA-binding protein): is active in, HDA PMID:16823372
- ssp2 (AMP-activated serine/threonine-protein kinase catalytic subunit Ssp2): is active in, HDA PMID:16823372
- swi1 (replication fork protection complex subunit Swi1): is active in, HDA PMID:16823372
- urk1 (uridine kinase/uracil phosphoribosyltransferase): is active in, HDA PMID:16823372
- wdr44 (WD repeat-containing protein): is active in, HDA PMID:16823372
- wdr8 (WD repeat-containing protein): is active in, HDA PMID:16823372; HDA (existence overlaps mitotic M phase) PMID:22146723; IDA (existence overlaps mitotic M phase) PMID:25987607 | located in, IDA PMID:25987607
- wee1 (protein kinase Wee1): is active in, HDA PMID:16823372; IDA (existence overlaps mitotic M phase) PMID:19474789

Shown not to apply (8):
- nup82 (linker nucleoporin Nup82): is active in, IDA PMID:35354597
- amo1 (nuclear rim protein Amo1): is active in, IDA PMID:15797925
- nup60 (nucleoporin Nup60): is active in, IDA PMID:35354597
- nsp1 (nucleoporin Nsp1): is active in, IDA PMID:35354597
- sos7 (protein sos7): is active in, IDA PMID:22711988
- nup85 (nucleoporin Nup85): is active in, IDA PMID:35354597
- nup97 (nuclear pore complex component nup97): is active in, IDA PMID:35354597
- nup37 (nucleoporin): is active in, IDA PMID:35354597

Complexes and other annotated entities (1):
- MWP complex: located in, IDA PMID:25987607

Further genes annotated to more specific terms (2):
cdc14, nsk1
